# resistance to chemicals: increased (Polygodial)

Organism: Saccharomyces cerevisiae S288C
Source: Saccharomyces Genome Database phenotype annotations

Genes whose perturbation gives this phenotype (233):
- YBR144C: null, systematic mutation set PMID:34071169
- ICE2: null, systematic mutation set PMID:34071169
- UBC13: null, systematic mutation set PMID:34071169
- MMS4: null, systematic mutation set PMID:34071169
- CMR1 (Cmr1p): null, systematic mutation set PMID:34071169
- MEF2: null, systematic mutation set PMID:34071169
- GSY2 (glycogen (starch) synthase GSY2): null, systematic mutation set PMID:34071169
- MTF2: null, systematic mutation set PMID:34071169
- CLG1: null, systematic mutation set PMID:34071169
- YMR141C: null, systematic mutation set PMID:34071169
- PEX30: null, systematic mutation set PMID:34071169
- SMT1: null, systematic mutation set PMID:34071169
- FMP48: null, systematic mutation set PMID:34071169
- LST4: null, systematic mutation set PMID:34071169
- PET494: null, systematic mutation set PMID:34071169
- MDL1: null, systematic mutation set PMID:34071169
- RPL23A: null, systematic mutation set PMID:34071169
- BUD2: null, systematic mutation set PMID:34071169
- RPS28B: null, systematic mutation set PMID:34071169
- RPS25A: null, systematic mutation set PMID:34071169
- CCC1: null, systematic mutation set PMID:34071169
- BUD28: null, systematic mutation set PMID:34071169
- RFX1: null, systematic mutation set PMID:34071169
- ACM1: null, systematic mutation set PMID:34071169
- HOP1 (Hop1p): null, systematic mutation set PMID:34071169
- IRC8: null, systematic mutation set PMID:34071169
- YJL028W: null, systematic mutation set PMID:34071169
- YNL134C (uncharacterized protein): null, systematic mutation set PMID:34071169
- APQ12 (Apq12p): null, systematic mutation set PMID:34071169
- FUM1: null, systematic mutation set PMID:34071169
- RVS167: null, systematic mutation set PMID:34071169
- YIL141W: null, systematic mutation set PMID:34071169
- YLR125W: null, systematic mutation set PMID:34071169
- CMG1: null, systematic mutation set PMID:34071169
- FHN1: null, systematic mutation set PMID:34071169
- FMP33: null, systematic mutation set PMID:34071169
- VPS60: null, systematic mutation set PMID:34071169
- HOS2: null, systematic mutation set PMID:34071169
- YBR138C: null, systematic mutation set PMID:34071169
- MRPL35: null, systematic mutation set PMID:34071169
- YML083C: null, systematic mutation set PMID:34071169
- AAT1: null, systematic mutation set PMID:34071169
- YBR137W: null, systematic mutation set PMID:34071169
- ACF2: null, systematic mutation set PMID:34071169
- FMP49: null, systematic mutation set PMID:34071169
- ALR2 (putative Mg(2+) transporter ALR2): null, systematic mutation set PMID:34071169
- SRV2: null, systematic mutation set PMID:34071169
- RIM1: null, systematic mutation set PMID:34071169
- MDS3: null, systematic mutation set PMID:34071169
- KDX1 (putative protein kinase KDX1): null, systematic mutation set PMID:34071169
- PBP4: null, systematic mutation set PMID:34071169
- YLR184W: null, systematic mutation set PMID:34071169
- SYO1: null, systematic mutation set PMID:34071169
- RPS17B: null, systematic mutation set PMID:34071169
- YAP7: null, systematic mutation set PMID:34071169
- YLL047W: null, systematic mutation set PMID:34071169
- LAG2: null, systematic mutation set PMID:34071169
- YGR219W: null, systematic mutation set PMID:34071169
- YML094C-A: null, systematic mutation set PMID:34071169
- GDH3: null, systematic mutation set PMID:34071169
- CSI1: null, systematic mutation set PMID:34071169
- EAF7: null, systematic mutation set PMID:34071169
- PDX1: null, systematic mutation set PMID:34071169
- VPS27 (ESCRT-0 subunit protein VPS27): null, systematic mutation set PMID:34071169
- AFG3: null, systematic mutation set PMID:34071169
- TYE7: null, systematic mutation set PMID:34071169
- FRE7: null, systematic mutation set PMID:34071169
- MEF1: null, systematic mutation set PMID:34071169
- UGO1: null, systematic mutation set PMID:34071169
- BUD21: null, systematic mutation set PMID:34071169
- PIB2: null, systematic mutation set PMID:34071169
- RPL19A: null, systematic mutation set PMID:34071169
- PRE9 (proteasome core particle subunit alpha 3): null, systematic mutation set PMID:34071169
- CQD2 (Cqd2p): null, systematic mutation set PMID:34071169
- NOP12: null, systematic mutation set PMID:34071169
- YBR096W: null, systematic mutation set PMID:34071169
- UBI4: null, systematic mutation set PMID:34071169
- RPL16A: null, systematic mutation set PMID:34071169
- MVB12: null, systematic mutation set PMID:34071169
- SMA2: null, systematic mutation set PMID:34071169
- NNF2: null, systematic mutation set PMID:34071169
- LTV1: null, systematic mutation set PMID:34071169
- VPS36: null, systematic mutation set PMID:34071169
- YJR056C: null, systematic mutation set PMID:34071169
- TED1: null, systematic mutation set PMID:34071169
- RPL37A: null, systematic mutation set PMID:34071169
- YOR333C: null, systematic mutation set PMID:34071169
- RPL29: null, systematic mutation set PMID:34071169
- SDD2: null, systematic mutation set PMID:34071169
- HOS4: null, systematic mutation set PMID:34071169
- UTR4: null, systematic mutation set PMID:34071169
- YGR153W: null, systematic mutation set PMID:34071169
- CNB1: null, systematic mutation set PMID:34071169
- YNK1 (nucleoside diphosphate kinase): null, systematic mutation set PMID:34071169
- VPS9: null, systematic mutation set PMID:34071169
- BUD20: null, systematic mutation set PMID:34071169
- MUB1: null, systematic mutation set PMID:34071169
- YDR442W: null, systematic mutation set PMID:34071169
- SLS1: null, systematic mutation set PMID:34071169
- HAA1: null, systematic mutation set PMID:34071169
- GPD2 (glycerol-3-phosphate dehydrogenase (NAD(+)) GPD2): null, systematic mutation set PMID:34071169
- SMU2: null, systematic mutation set PMID:34071169
- RPL13A: null, systematic mutation set PMID:34071169
- RCN1: null, systematic mutation set PMID:34071169
- MIL1: null, systematic mutation set PMID:34071169
- GDS1: null, systematic mutation set PMID:34071169
- COY1: null, systematic mutation set PMID:34071169
- RMR1: null, systematic mutation set PMID:34071169
- RAD16: null, systematic mutation set PMID:34071169
- VPS25: null, systematic mutation set PMID:34071169
- YPR078C: null, systematic mutation set PMID:34071169
- BOR1: null, systematic mutation set PMID:34071169
- RPS16A: null, systematic mutation set PMID:34071169
- YBR013C: null, systematic mutation set PMID:34071169
- CMR3: null, systematic mutation set PMID:34071169
- GAG1: null, systematic mutation set PMID:34071169
- URC2: null, systematic mutation set PMID:34071169
- BSC4: null, systematic mutation set PMID:34071169
- YGR137W: null, systematic mutation set PMID:34071169
- RPL27B: null, systematic mutation set PMID:34071169
- REC8: null, systematic mutation set PMID:34071169
- YCK3: null, systematic mutation set PMID:34071169
- MSS11: null, systematic mutation set PMID:34071169
- YLR169W: null, systematic mutation set PMID:34071169
- SLA1: null, systematic mutation set PMID:34071169
- SPT7: null, systematic mutation set PMID:34071169
- HAP4: null, systematic mutation set PMID:34071169
- MDJ1: null, systematic mutation set PMID:34071169
- MSE1: null, systematic mutation set PMID:34071169
- YGR122C-A: null, systematic mutation set PMID:34071169
- RPL23B: null, systematic mutation set PMID:34071169
- ALT1: null, systematic mutation set PMID:34071169
- MMS2: null, systematic mutation set PMID:34071169
- CCE1: null, systematic mutation set PMID:34071169
- GVP36: null, systematic mutation set PMID:34071169
- TUF1: null, systematic mutation set PMID:34071169
- SIP5: null, systematic mutation set PMID:34071169
- NQM1: null, systematic mutation set PMID:34071169
- UBR2: null, systematic mutation set PMID:34071169
- MGM1: null, systematic mutation set PMID:34071169
- FLX1: null, systematic mutation set PMID:34071169
- URA4: null, systematic mutation set PMID:34071169
- STB6: null, systematic mutation set PMID:34071169
- MUD1: null, systematic mutation set PMID:34071169
- YBR287W: null, systematic mutation set PMID:34071169
- MNN4 (Mnn4p): null, systematic mutation set PMID:34071169
- ENV7 (putative serine/threonine protein kinase ENV7): null, systematic mutation set PMID:34071169
- OCA4 (Oca4p): null, systematic mutation set PMID:34071169
- YFL032W: null, systematic mutation set PMID:34071169
- REV7: null, systematic mutation set PMID:34071169
- QCR9: null, systematic mutation set PMID:34071169
- NPL4: null, systematic mutation set PMID:34071169
- CPR3: null, systematic mutation set PMID:34071169
- SNA3: null, systematic mutation set PMID:34071169
- UBR1: null, systematic mutation set PMID:34071169
- MRS2: null, systematic mutation set PMID:34071169
- HXT10: null, systematic mutation set PMID:34071169
- AQR1: null, systematic mutation set PMID:34071169
- TPM2: null, systematic mutation set PMID:34071169
- NCE101: null, systematic mutation set PMID:34071169
- NOT3: null, systematic mutation set PMID:34071169
- HOT13: null, systematic mutation set PMID:34071169
- AMD1: null, systematic mutation set PMID:34071169
- MSK1: null, systematic mutation set PMID:34071169
- HAP2: null, systematic mutation set PMID:34071169
- SHE3: null, systematic mutation set PMID:34071169
- CIT1: null, systematic mutation set PMID:34071169
- OCA5: null, systematic mutation set PMID:34071169
- RPS30A: null, systematic mutation set PMID:34071169
- YNR005C: null, systematic mutation set PMID:34071169
- BPT1: null, systematic mutation set PMID:34071169
- RPL1B: null, systematic mutation set PMID:34071169
- GTR2: null, systematic mutation set PMID:34071169
- PES4: null, systematic mutation set PMID:34071169
- AAN1: null, systematic mutation set PMID:34071169
- HUL5: null, systematic mutation set PMID:34071169
- YOR309C: null, systematic mutation set PMID:34071169
- FUS3: null, systematic mutation set PMID:34071169
- YFL015C: null, systematic mutation set PMID:34071169
- YEF1: null, systematic mutation set PMID:34071169
- RPP2A: null, systematic mutation set PMID:34071169
- QDR1: null, systematic mutation set PMID:34071169
- GIS4: null, systematic mutation set PMID:34071169
- ATP15: null, systematic mutation set PMID:34071169
- ELA1: null, systematic mutation set PMID:34071169
- RPL41B: null, systematic mutation set PMID:34071169
- MRP8: null, systematic mutation set PMID:34071169
- OSH2: null, systematic mutation set PMID:34071169
- VPS21 (Rab family GTPase VPS21): null, systematic mutation set PMID:34071169
- GMC1: null, systematic mutation set PMID:34071169
- CKA2: null, systematic mutation set PMID:34071169
- SDH5: null, systematic mutation set PMID:34071169
- ACO2: null, systematic mutation set PMID:34071169
- ACO1 (aconitate hydratase ACO1): null, systematic mutation set PMID:34071169
- RAD7: null, systematic mutation set PMID:34071169
- CAF40: null, systematic mutation set PMID:34071169
- PAC11: null, systematic mutation set PMID:34071169
- ATP17: null, systematic mutation set PMID:34071169
- CPS1: null, systematic mutation set PMID:34071169
- TDH3: null, systematic mutation set PMID:34071169
- ATG42 (carboxypeptidase C): null, systematic mutation set PMID:34071169
- UPS2: null, systematic mutation set PMID:34071169
- IRC19: null, systematic mutation set PMID:34071169
- CIN1: null, systematic mutation set PMID:34071169
- DNM1: null, systematic mutation set PMID:34071169
- BUD26: null, systematic mutation set PMID:34071169
- PRY3: null, systematic mutation set PMID:34071169
- YDL062W: null, systematic mutation set PMID:34071169
- RPS1B: null, systematic mutation set PMID:34071169
- FIT3: null, systematic mutation set PMID:34071169
- RPL24A: null, systematic mutation set PMID:34071169
- RPS16B (40S ribosomal protein uS9 RPS16B): null, systematic mutation set PMID:34071169
- AMF1: null, systematic mutation set PMID:34071169
- AVT3: null, systematic mutation set PMID:34071169
- RPL24B: null, systematic mutation set PMID:34071169
- RVS161: null, systematic mutation set PMID:34071169
- RSM27: null, systematic mutation set PMID:34071169
- GTR1: null, systematic mutation set PMID:34071169
- MRM2: null, systematic mutation set PMID:34071169
- TOS1: null, systematic mutation set PMID:34071169
- VPS8: null, systematic mutation set PMID:34071169
- HAP5: null, systematic mutation set PMID:34071169
- SSH4: null, systematic mutation set PMID:34071169
- END3: null, systematic mutation set PMID:34071169
- AXL2: null, systematic mutation set PMID:34071169
- THI4: null, systematic mutation set PMID:34071169
- MRK1: null, systematic mutation set PMID:34071169
- TEA1 (Tea1p): null, systematic mutation set PMID:34071169
- YML084W: null, systematic mutation set PMID:34071169
- YOL079W: null, systematic mutation set PMID:34071169
- ERV2: null, systematic mutation set PMID:34071169
- YDL094C: null, systematic mutation set PMID:34071169
- MRPL38: null, systematic mutation set PMID:34071169

Parent terms: is a resistance to chemicals: increased
